# piperine

Organism: Homo sapiens
Source: Harmonizome dataset CTD Gene-Chemical Interactions
Set type: chemical
Association: gene-chemical associations by manual literature curation
Measurement: association by literature curation

A N-acylpiperidine that is piperidine substituted by a (1E,3E)-1-(1,3-benzodioxol-5-yl)-5-oxopenta-1,3-dien-5-yl group at the nitrogen atom. It is an alkaloid isolated from the plant Piper nigrum. (Chemical Entities of Biological Interest Ontology, CHEBI_28821)

Genes (35):
NFKBIA, LEP, IL6, ADIPOQ, NR1I2, CREB1, CSF2, RELA, MAPK3, CASP3, TNF, SLC9A3, MMP14, MAOA, HMGCR, MAPK1, HMOX1, FOS, NCOA1, TAC1, CAT, CYP3A4, LCAT, MMP9, ATF2,
MAOB, PTGS2, ABCB1, MMP2, JUN, NFKB1, REL, IL1B, LPL, PRKCA

Link: http://ctdbase.org/detail.go?type=chem&acc=C008922
